Organism: Mus musculus
Source: CellMarker 2.0
Tissue: Uterine cervix
Condition: Female Genital Tract

Marker genes (2):
- Acta2 (actin alpha 2, smooth muscle, aorta): experiment (PMID 33462395)
- Myh11 (myosin, heavy polypeptide 11, smooth muscle): experiment (PMID 33462395)

Cell type: Smooth muscle cell, Uterine cervix, Female Genital Tract
Cell Ontology: CL:0000192
Papers: Opposing Wnt signals regulate cervical squamocolumnar homeostasis and emergence of metaplasia. Nature cell biology 2021 (PMID 33462395)
